sperm annulus
Mus musculus, Gene Ontology annotations

The ring-like, filamentous structure located at the distal end of the midpiece of the sperm flagellum; the annulus is thought to form a diffusion barrier between the midpiece and the principal piece and serve as a stabilizing structure for tail rigidity.

Identifier: GO:0097227
Parent terms: is a cellular anatomical structure; part of sperm flagellum
Aspect: cellular component
Evidence codes: IBA biological aspect of ancestor; IDA direct assay; IEA electronic annotation; ISO sequence orthology; ISS sequence or structural similarity

Genes annotated directly (10):
- Adgb (androglobin): is active in, IBA | located in, IDA PMID:35700329
- Cby3 (chibby family member 3): located in, IDA PMID:38197861
- Cibar1 (CBY1 interacting BAR domain containing 1): located in, IDA PMID:38197861
- Ddx6 (DEAD-box helicase 6): located in, ISO; IEA
- Septin10 (septin 10): located in, IDA PMID:35700329; ISO
- Septin12 (septin 12): located in, IDA PMID:28346465; IDA PMID:35547809; IEA; ISO
- Septin2 (septin 2): located in, IEA; ISO
- Septin4 (septin 4): is active in, IBA | located in, IDA PMID:15737930; IDA PMID:15737931; IDA PMID:23976951; IDA PMID:28346465; 1 more
- Septin6 (septin 6): located in, IEA; ISO
- Slc26a8 (solute carrier family 26, member 8): located in, ISS; IEA; ISO

Genes annotated directly: located in, ISO (13):
Atp8a2, Dnah7a, Dnah7b, Dnah7c, Dnhd1, Dync2li1, Eml4, Hmgb2, Hprt1, Kif23, Kif2a, Rab11fip5, Septin7
